Organism: Homo sapiens
Source: ChEA3 tissue library, pancreas
Content: genes co-expressed with the factor in samples of this tissue

Co-expressed genes (300):
KATNA1, NUP54, COPS3, HSPA14, CTC-487M23.8, UTP15, RNF138, ZNF267, SHLD3, MTRF1L, SRFBP1, POLR1F, MRPS9, NUP35, SEC22A, DCUN1D1, TXNL4B, QRSL1, PPWD1, FASTKD3, RBM45, POC5, PDHX, TRMT10C, RTN4IP1,
GIN1, DNAJA2, MRPS22, GPN1, TRMT61B, CPSF3, ZC3H15, NPM1P19, VRK1, MAK16, C18ORF21, HDAC8, ATG3, ORC3, NIFK, RINT1, PSMD10, TTC1, ZNF235, ADPRM, NAE1, MRPL35, GPHRB, ZNF14, ZCCHC10,
CHCHD3, TIMM21, RIOK1, ZUP1, TIMM17A, OXNAD1, PEX3, HAUS1, TNFSF4, HOMER1, PAK1IP1, ALKBH1, UBLCP1, SBDSP1, ERCC8, PTRH2, GRPEL1, PSMG1, PINX1, HAT1, ZNF256, TAF9, DDX20, TENT2, PNO1,
ORC5, PSMD12, WDR53, FAIM, COQ3, TFB2M, IFT56, MRPL39, SPRTN, NOL11, CCNH, PPIAP11, UMPS, CKS2, FASTKD2, EXOSC9, GPHRA, PSMA2, C5orf34, POLE3, SNRNP40, AIMP1, BZW1P2, NPM1P21, TRAPPC13,
RFC3, RIOK2, MYNN, MRPL50, MED21, KIAA1586, RP11-38C17.1, MRPS30, PSMA6, NOL10, TMEM81, LTV1, CDKL3, GTF2B, PSMD14, UCHL5, EIF2S1, LL22NC03-80A10.6, ARMC8, CEP19, CENPL, ASF1A, MAIP1, CRNKL1, TFAM,
DPM1, CDK7, MEMO1, MRPL58, GTF2H2C_2, RPS6KB1, NPM1P9, CHAC2, ATG5, ABRAXAS2, RP11-646D13.1, TIMM23, CAPZA1, NUDT19, TRMT6, HUS1, EEF1E1, ZNF613, AL022067.1, CDKN3, NSUN3, WDR20, HPRT1, NOP16, NPM1P42,
PRMT9, NPM1P18, DIMT1, MRPS23, FAM216A, ZNF484, GYG1P1, PDSS1, BRIX1, NPM1P34, NDUFAF5, TXNDC9, CBR3, RP11-234B24.6, NPM1P22, NFYB, RBM27, SMG1P2, HSPD1P5, DRG1, AK6, DDX47, PBDC1, KRT18P31, TIMM8A,
PHAX, GLMN, USP45, NIP7, ZNF222, ASTE1, PBK, PPIL4, RP11-61N20.3, CHCHD4, CENPQ, PSMB1, SUMO1P3, MYCBP, SUPV3L1, ZNF79, ISY1, BNIP1, MRPL13, RP11-640N20.6, FANCB, TMSB4X, CYCS, WTAP, CNBP,
NEK2P4, KLHL10, POLR3C, RPP40, SUB1, PSMC3IP, PPIAP31, ZNF416, AC104297.1, CTC-448F2.3, SDHB, SLC25A5P2, SUCLA2P1, NUP88, CARNMT1, EIF3M, HACL1, NIF3L1, FASTKD5, NPM1P24, NPM1P48, MRRF, RP11-420H19.3, PDCD10, ZBTB49,
NPM1P5, TRMT11, NPM1P50, HSPE1-MOB4, CENPP, ATP5F1AP3, NGDN, SLC25A5, MND1, AC022182.2, MINDY3, PPIAP21, NCK1, ZNF670, GTF2H1, GCFC2, EIF4EP2, ZSCAN16, CACYBP, LRR1, AEBP2, AKR1E2, CDC123, AFG1L, GCSHP5,
XPO4, ETF1, DDX59, SAR1A, RIDA, SNW1, TIPIN, SLF1, RPL17P2, NPM1P35, NPM1P23, TIGD4, MLF1, CTD-2267D19.4, NPM1P36, CENPK, AC009120.8, NPM1P6, PMS2P7, UBA3, HELQ, RPL36AP51, HBS1L, RP11-307P22.1, LRRC40,
PRMT3, ZNF23, COPS8, RPF2, NEIL3, RP11-134E15.2, PRDX6, FARS2, SKA2, IFT52, ACTL6A, CCT6A2P, C5orf22, BID, CDK5RAP1, RP11-190C22.1, RP11-153M3.1, RARS1, ING3, SNX2, PPIAP2, MRPS31P4, YAE1, FRG1, GLA

Transcription factor: ZNF57 (zinc finger protein 57)
